ClinVar Gene-Phenotype Associations
Organism: Homo sapiens
Source: Harmonizome
SNP-phenotype associations curated by ClinVar users from various sources

CDC6 (Meier-Gorlin syndrome 5)
SIX5 (Branchiootorenal syndrome 2)
GAMT (Deficiency of guanidinoacetate methyltransferase)
PIGL (Zunich neuroectodermal syndrome)
NME8 (Ciliary dyskinesia, primary, 6)
BBS2 (Bardet-Biedl syndrome 2)
CHN1 (Duane syndrome type 2)
MYH6, NOTCH1, TBX5 (Malformation of the heart)
RAB39B (Mental retardation, X-linked 72)
ISG15 (Immunodeficiency 38)
GP1BA (Pseudo von Willebrand disease; Platelet type Von Willebrand disease (PT-VWD) is a bleeding disorder characterized by mild to moderate mucocutaneous bleeding, which becomes more pronounced during pregnancy or following ingestion of drugs that have anti-platelet activity. PT-VWD is due to hyperresponsive platelets, resulting in thrombocytopenia. (Orphanet Rare Disease Ontology, Orphanet_52530))
SPINT2 (Diarrhea 3, secretory sodium, congenital, syndromic)
RAB23 (Carpenter syndrome; An acrocephalosyndactylia characterized by craniosynostosis, acrocephaly, obesity, syndactyly and polydactyly. (Human Disease Ontology, DOID_0060234))
IDH2 (D-2-hydroxyglutaric aciduria 2)
SFTPC (Surfactant metabolism dysfunction, pulmonary, 2)
SPTA1 (Hereditary pyropoikilocytosis; A form of severe hemolytic anemia characterized by erythrocyte morphology reminiscent of that seen in patients after a thermal burn. (Human Phenotype Ontology, HP_0004839))
FOXF1 (Alveolar capillary dysplasia with misalignment of pulmonary veins)
IKBKG (Hypohidrotic ectodermal dysplasia with immune deficiency)
HADHA (Trifunctional protein deficiency with myopathy and neuropathy)
DSP (Cardiomyopathy dilated with woolly hair and keratoderma)
CYP17A1 (Combined partial 17-alpha-hydroxylase/17,20-lyase deficiency)
SLC1A3 (Episodic ataxia, type 6; Episodic ataxia type 6 (EA6) is an exceedingly rare form of Hereditary episodic ataxia (see this term) with varying degrees of ataxia and associated findings including slurred speech, headache, confusion and hemiplegia. (Orphanet Rare Disease Ontology, Orphanet_209967))
SLC4A1 (BLOOD GROUP--WRIGHT ANTIGEN)
SCN4A (Hypokalemic periodic paralysis, type 2)
CLDN14 (Deafness, autosomal recessive 29)
TWNK (Autosomal dominant progressive external ophthalmoplegia with mitochondrial DNA deletions 3)
SFTPA2, TERT (Idiopathic fibrosing alveolitis, chronic form)
EIF4G1 (Parkinson disease 18)
SOD3 (Superoxide dismutase, elevated extracellular)
MAGEL2 (Prader-Willi-like syndrome)
